Relations of Homo sapiens ZNF616 in curated interaction databases, through Pathway Commons

ZNF616 interacts with ARHGAP24 (BioGRID) [PMID 36168627]; CUL9 (BioGRID) [PMID 33961781]; GAN (BioGRID) [PMID 26460568]; KRR1 (BioGRID) [PMID 33961781]; OASL (BioGRID) [PMID 33961781]; PAFAH1B2 (IntAct) [PMID 26496610]; PRKN (BioGRID) [PMID 35509820]; PURG (BioGRID) [PMID 33961781]; RPL17 (BioGRID) [PMID 33961781]; RPL23A (BioGRID) [PMID 33961781]; RPL26L1 (BioGRID) [PMID 33961781]; RPL36 (BioGRID) [PMID 33961781]; SRPK2 (BioGRID) [PMID 26167880]; TRIM28 (IntAct/BioGRID) [PMID 28514442, 33961781]; ZBTB47 (BioGRID) [PMID 33961781]; ZSCAN5A (IntAct/BioGRID) [PMID 26496610].